PMC5576943 F2
Homo sapiens, Enrichr library PFOCR Pathways 2023

Study: PMC5576943
Set type: genes read from a pathway figure of a published paper
Resource: https://pfocr.wikipathways.org/

Genes (11):
MASP2, CR2, C5, TCN1, C1S, APC, C3, MASP1, C1S2, C1S1, CD4
